Organism: Mus musculus
Source: Gene Ontology annotations
Aspect: biological process
Evidence codes: IMP mutant phenotype

Genes annotated directly (4):
- Lsr (lipolysis stimulated lipoprotein receptor): involved in, IMP (occurs in breast epithelium) PMID:21245199
- Ildr1 (immunoglobulin-like domain containing receptor 1): involved in, IMP PMID:25217574
- Mapk8 (mitogen-activated protein kinase 8): acts upstream of or within, IMP PMID:24889144
- Mapk9 (mitogen-activated protein kinase 9): acts upstream of or within, IMP PMID:24889144

GO term: protein localization to tricellular tight junction
A process in which a protein is transported to, or maintained in, a location within a tricellular tight junction.
Identifier: GO:0061833
Parent terms: is a protein localization to cell-cell junction
